G50045TK
Homo sapiens, Harmonizome dataset GlyGen Glycosylated Proteins

Link: https://glygen.org/glycan/G50045TK
Set type: glycan
Association: protein-ligand (chemical) associations curated from protein association studies
Measurement: association by literature curation

Genes (137):
A1BG, A2M, ACE2, ADAMTSL2, AEBP1, AFM, AFP, AGT, AHSG, ALCAM, ALPI, AMBP, APCS, APOB, APOD, APOH, ASPN, ATRN, AZGP1, BGN, BMPR2, BTF3P11, BTN1A1, BUB1B, C4A,
C4B, C8A, CD14, CD4, CD40LG, CD59, CEL, CFH, CFI, CGA, CGB3, CLU, COL12A1, COL6A1, COL6A2, COLGALT1, CP, CPB2, CSN1S1, CTSD, DCN, DNAH11, DPEP1, EFEMP2, EMILIN1,
EPB41L3, EPO, F10, F11, F2, F3, FBN1, FBN2, FBN3, FGA, FGB, FGG, FN1, GPLD1, HJURP, HP, HPX, HYOU1, IFNG, IGHA1, IGHA2, IGHD, IGHE, IGHG1, IGHG2,
IGHG3, IGHG4, IGHM, IL18BP, IL2, ITGA5, ITGB1, ITIH2, ITIH4, JCHAIN, KLK3, KNG1, LAMA1, LAMA2, LAMA4, LAMC1, LAMP1, LAMP2, LCAT, LGALS3BP, LRG1, LRP1, LTBP1, LTF, MAP10,
MME, MMP1, MXRA5, NAGA, NCAM1, NRG1, OLFML3, ORM1, ORM2, PEAK1, PIGR, PIP, PLAT, PLG, POSTN, PSAP, PTGDS, PTPRC, PVR, REN, SELL, SERPINA1, SERPINA7, SERPINC1, SERPING1,
SIGLEC5, SIGLEC7, SPARC, SUMF2, TFRC, THBS1, THBS2, UMOD, VASN, VPS13A, VTN, VWF
